Organism: Homo sapiens
Source: DSigDB
Evidence: approved drug, ChEMBL activity

Targets (8):
- POLK (DNA polymerase kappa): Potency 50118.7 nM
- POLI (DNA polymerase iota): Potency 31622.8 nM
- EHMT2 (euchromatic histone lysine methyltransferase 2): Potency 7519.3 nM
- KDM4A (lysine demethylase 4A): Potency 79432.8 nM
- CTDSP1 (CTD small phosphatase 1): IC50 2786.0 nM
- POLH (DNA polymerase eta): Potency 7079.5 nM
- DNMT1 (DNA methyltransferase 1): IC50 7280.0 nM
- WRN (WRN RecQ like helicase): Potency 50118.7 nM

Compound: cephalothin
